Organism: Schizosaccharomyces pombe
Source: Gene Ontology annotations
Aspect: molecular function
Evidence codes: IBA biological aspect of ancestor; IEA electronic annotation; IPI physical interaction

Genes annotated directly (6):
- cul1 (cullin 1): enables, IEA; IBA
- cul3 (cullin 3): enables, IEA; IBA
- cdc48 (AAA family ATPase CDC48): enables, IPI with dsc5 PMID:22086920
- dsc5 (UBA/UAS domain-containing protein): enables, IPI with dsc5 PMID:22086920
- dsc2: enables, IPI with sre2 (happens during cellular response to hypoxia; part of SREBP signaling pathway) PMID:21504829
- cul4 (CLRC complex subunit, cullin 4): enables, IEA; IBA

Genes annotated directly: enables, IBA (8):
mug170, aly2, any1, aly1, SPOM_SPBC557.05, any2, aly3, rod1

GO term: ubiquitin protein ligase binding
Binding to a ubiquitin protein ligase enzyme, any of the E3 proteins.
Identifier: GO:0031625
Synonyms: ubiquitin ligase binding
Parent terms: is a ubiquitin-like protein ligase binding
